Dysuria
Homo sapiens, Harmonizome dataset DisGeNET Gene-Phenotype Associations

Painful or difficult urination. (Human Phenotype Ontology, HP_0100518)

Link: https://www.disgenet.org/browser/0/1/0/C0013428
Set type: phenotype
Association: gene-phenotype associations curated from genetic association studies
Measurement: genetic association by data aggregation from genome-wide association and other genetic association studies

Genes (17):
AGXT AIP APRT ARID3B BNC2 CISD2 GPR101 HLA-B HMBS HOGA1 HPRT1 IKZF1 KLK3 PPM1K SPART TMEM94 WFS1
